GABRB2 (Homo sapiens): relations recorded in curated interaction databases

GABRB2 interacts with ARFGEF2 (HPRD) [PMID 15198677]; ARHGEF25 (IntAct/BioGRID) [PMID 28514442, 33961781]; GABBR1 (HPRD) [PMID 14966130]; GABRA1 (IntAct/BioGRID/HPRD) [PMID 8175718, 10449790, 11278514, 14966130, 29950725, 36030824]; GABRA2 (HPRD) [PMID 8175718, 10449790]; GABRA3 (HPRD) [PMID 8175718]; GABRA4 (HPRD) [PMID 8175718]; GABRA6 (HPRD) [PMID 8175718]; GABRB1 (HPRD) [PMID 10449790]; GABRB3 (IntAct/BioGRID/HPRD) [PMID 8175718, 28514442, 33961781]; GABRG1 (HPRD) [PMID 10449790]; GABRG2 (IntAct/HPRD) [PMID 10449790, 14966130, 29950725]; GABRG3 (HPRD) [PMID 8175718]; GABRQ (HPRD) [PMID 10449790]; PPP3CA (HPRD) [PMID 12574411]; PRKCB (HPRD) [PMID 1321150]; TP53 (BioGRID) [PMID 32807901]; TRAK2 (BioGRID/HPRD) [PMID 12034717, 12435728]; UBQLN1 (BioGRID) [PMID 11528422].
GABRB2 is in a complex with GABRA1 (IntAct/CORUM) [PMID 11992121, 14681455, 18790874, 27493204]; GABRA4 (IntAct) [PMID 14681455, 18790874]; GABRA6 (IntAct) [PMID 14681455, 18790874, 28528665]; GABRD (IntAct/CORUM) [PMID 14681455, 18790874, 27493204, 28528665]; GABRG2 (IntAct/CORUM) [PMID 11992121, 14681455, 18790874, 27493204].